mitochondrial chromosome
Sus scrofa, Gene Ontology annotations

A chromosome found in the mitochondrion of a eukaryotic cell.

Identifier: GO:0000262
Parent terms: is a chromosome; part of mitochondrial nucleoid
Aspect: cellular component
Evidence codes: IEA electronic annotation

Genes annotated directly (2):
- POLG (DNA polymerase gamma, catalytic subunit): is active in, IEA
- TWNK (twinkle mtDNA helicase): is active in, IEA
